positive regulation of oxytocin production
Sus scrofa, Gene Ontology annotations

Any process that activates or increases the frequency, rate or extent of production of oxytocin.

Identifier: GO:0140668
Parent terms: is a positive regulation of gene expression; is a regulation of oxytocin production
Regulates: positively regulates oxytocin production
Aspect: biological process
Evidence codes: IEA electronic annotation

Genes annotated directly (1):
- POMC (proopiomelanocortin): involved in, IEA
